PC(20:3(5Z,8Z,11Z)/18:1(11Z))
Homo sapiens, Harmonizome dataset HMDB Metabolites of Enzymes

Link: http://www.hmdb.ca/metabolites/HMDB08367
Set type: metabolite
Association: protein-metabolite associations by manual literature curation
Measurement: association by literature curation

Genes (77):
- PLSCR5 (phospholipid scramblase family member 5)
- LPCAT3 (lysophosphatidylcholine acyltransferase 3)
- PITPNM2 (phosphatidylinositol transfer protein membrane associated 2)
- MOGAT2 (monoacylglycerol O-acyltransferase 2)
- ATP8A1 (ATPase phospholipid transporting 8A1)
- PLA2G5 (phospholipase A2 group V)
- CHKA (choline kinase alpha)
- PLSCR2 (phospholipid scramblase 2)
- PITPNM3 (PITPNM family member 3)
- PEBP4 (phosphatidylethanolamine binding protein 4)
- ATP11C (ATPase phospholipid transporting 11C (ATP11C blood group))
- PLA2G2F (phospholipase A2 group IIF)
- SGMS1 (sphingomyelin synthase 1)
- PLD1 (phospholipase D1)
- ABCB4 (ATP binding cassette subfamily B member 4)
- PLA2G4D (phospholipase A2 group IVD)
- PLSCR1 (phospholipid scramblase 1)
- PCTP (phosphatidylcholine transfer protein)
- PLA2G15 (phospholipase A2 group XV)
- ARFGAP1 (ARF GTPase activating protein 1)
- ATP11B (ATPase phospholipid transporting 11B (putative))
- ATP10A (ATPase phospholipid transporting 10A (putative))
- PLA2G2D (phospholipase A2 group IID)
- LCAT (lecithin-cholesterol acyltransferase)
- ATP8B1 (ATPase phospholipid transporting 8B1)
- LPCAT1 (lysophosphatidylcholine acyltransferase 1)
- PLD6 (phospholipase D family member 6)
- PLA2G4B (phospholipase A2 group IVB)
- PLA2G12B (phospholipase A2 group XIIB)
- ATP10B (ATPase phospholipid transporting 10B (putative))
- PEMT (phosphatidylethanolamine N-methyltransferase)
- ATP10D (ATPase phospholipid transporting 10D (putative))
- SCGB1A1 (secretoglobin family 1A member 1)
- CLC (Charcot-Leyden crystal galectin)
- APOA5 (apolipoprotein A5)
- PLD2 (phospholipase D2)
- BDH1 (3-hydroxybutyrate dehydrogenase 1)
- PLA2G1B (phospholipase A2 group IB)
- ATP8A2 (ATPase phospholipid transporting 8A2)
- PLCD3 (phospholipase C delta 3)
- SGMS2 (sphingomyelin synthase 2)
- PLA2G2C (phospholipase A2 group IIC)
- LYPLA2 (lysophospholipase 2)
- PCYT1B (phosphate cytidylyltransferase 1B, choline)
- LPCAT2 (lysophosphatidylcholine acyltransferase 2)
- PLA2G2A (phospholipase A2 group IIA)
- PLA2G4E (phospholipase A2 group IVE)
- CEPT1 (choline/ethanolamine phosphotransferase 1)
- PLTP (phospholipid transfer protein)
- PLSCR4 (phospholipid scramblase 4)
- PEBP1 (phosphatidylethanolamine binding protein 1)
- PLA2G4C (phospholipase A2 group IVC)
- PNPLA6 (patatin like domain 6, lysophospholipase)
- ATP9A (ATPase phospholipid transporting 9A)
- PLA2G10 (phospholipase A2 group X)
- PLA2G6 (phospholipase A2 group VI)
- LYPLA1 (lysophospholipase 1)
- PLA2G12A (phospholipase A2 group XIIA)
- LRAT (lecithin retinol acyltransferase)
- ATP11A (ATPase phospholipid transporting 11A)
- ATP8B2 (ATPase phospholipid transporting 8B2)
- PLA2G4F (phospholipase A2 group IVF)
- PLB1 (phospholipase B1)
- PLSCR3 (phospholipid scramblase 3)
- PLA2G2E (phospholipase A2 group IIE)
- ATP8B3 (ATPase phospholipid transporting 8B3)
- PLD4 (phospholipase D family member 4)
- ATP8B4 (ATPase phospholipid transporting 8B4 (putative))
- CHPT1 (choline phosphotransferase 1)
- PLA2G4A (phospholipase A2 group IVA)
- PTDSS1 (phosphatidylserine synthase 1)
- PITPNB (phosphatidylinositol transfer protein beta)
- PITPNA (phosphatidylinositol transfer protein alpha)
- PCYT1A (phosphate cytidylyltransferase 1A, choline)
- PLA2G3 (phospholipase A2 group III)
- PITPNM1 (phosphatidylinositol transfer protein membrane associated 1)
- PLD3 (phospholipase D family member 3)
